microRNA set: DOPEY1
Species: Homo sapiens
Database: miEAA, NPInter mature

microRNAs (12):
hsa-miR-15a-3p, hsa-miR-155-3p, hsa-miR-520a-3p, hsa-miR-1323, hsa-miR-767-3p, hsa-miR-4458, hsa-miR-30c-1-3p, hsa-miR-4500, hsa-miR-30c-2-3p, hsa-miR-512-3p, hsa-miR-525-3p, hsa-miR-369-3p
